Transcription factor: NCOA2 (nuclear receptor coactivator 2)
Species: Homo sapiens
Database: ChEA3 tissue library, osteoblast
Content: genes co-expressed with the factor in samples of this tissue

Co-expressed genes (300):
SPG11, TBC1D5, KMT2C, ZYG11B, VPS13D, HECTD1, SETX, USP34, ACAP2, BRD10, TDRD3, ATG2B, DMXL1, TNKS, ELK4, BLTP1, FBXL4, ARHGAP12, UBE4A, ASH1L, SNX13, ARHGEF12, EPS15, PLEKHM3, MKLN1,
KIF27, JMY, TRAPPC8, XRN1, LRRC37A16P, DENND4C, PIKFYVE, CPLANE1, WDFY3, VPS13B, DNAJC13, ZNF236, ZBTB41, KIDINS220, ZC3H11A, TRPM7, ZFYVE9, INO80D, ANKIB1, MYO9A, UBR2, ZBTB37, WDR7, MPDZ, RALGAPA1,
KRIT1, EBF1, FRS2, SMAD4, PTPRG, ATM, PHC3, SBF2, SHPRH, USP24, SLC30A7, UBR5, MIER1, CDC42BPA, PTPN13, KCTD18, EXOC4, RB1CC1, FBXO25, ZNF148, MON2, PAN3, DOP1A, TMX4, FAT4,
RBMS3, ZNF780B, HERC1, MED13, ZNF638, BRAF, ARHGAP32, RUFY3, NOTCH2, TULP4, BICC1, SMG1, BBS9, ZNF573, USP9X, CDH11, LRBA, ULK2, DMXL2, DDHD1, ZBTB44, MBD5, ATMIN, ZBTB1, RAB11FIP1P1,
ZRANB1, ZNF436, ERCC6L2, TPP2, WASHC4, TOGARAM1, USF3, SNRK, TRAPPC11, UBN2, PPM1A, TRIM13, RIMKLBP2, SLFN5, PYGO1, VPS8, ZBED6, ZNF623, BRWD1, TOR1AIP1, SPIN1, RAP2A, SKIC3, VPS50, FER,
VPS13C, ZNF417, EPM2AIP1, EEA1, HIPK3, ARB2A, PCDH18, CFAP97, ZNF75D, GOLM2, MLH3, ZNF708, NF1, DST, ARIH1, KANSL1L, FMO5, ZBTB20, SNX29, ANKRD12, SLC66A3, TCP11L2, ZNF33A, ECPAS, ATP9A,
SPATA6, PDP1, DSE, N4BP2, TENT2, HMBOX1, GPC6, BMPR1A, ZNF624, MAP3K2, TTC28, MYO1E, TTC3, POFUT3, CAMK2D, TRIM2, MIA3, VWA8, TASOR, MYCBP2, JMJD1C, ZXDB, MED13L, ZKSCAN1, RESF1,
TMEM106B, RBM12B, ZSCAN23, ZNF615, ZNF800, ZNF81, UTRN, LNPEP, DSTYK, BTBD8, STRN, STXBP5, ESYT2, PPP3CA, LONP2, MIB1, NBAS, UBE4B, DOCK1, FGF14, KIFAP3, ATAD2B, ZNF91, CEP350, ADGB,
CASD1, NHLRC2, FAM171B, PHKB, HECA, ANKRD18EP, CMTR2, CDK13, ADCY9, MAF, ZNF652, SP1, TECRL, ZNF808, ATF2, ATL3, ANKRD36, BCLAF3, TAOK1, TTC34, ZNF441, TTBK2, LCA5, BIRC6, CEP85L,
VCPIP1, BNC2, RNF139, ANGEL2, ZNF836, FKBP9, PALS2, TK2, CARF, ZXDA, ZNF570, ZKSCAN8, ZNF621, EFR3A, RC3H1, MGA, CARMIL1, STAG1, CLIP4, JAK1, RAPGEF2, DDX6, ARNT, CHIC1, RP11-113D6.10,
RP11-484L7.2, SLC16A7, MARCHF8, ZMYM4, DYRK1A, OSBPL8, MARCKS, PRDM5, PIK3CA, ABCA5, INVS, ARHGAP5, PTEN, THADA, SCYL3, PFN1P2, ARFGEF1, KMT2E, TBC1D12, ALPK2, PEAK1, RANBP2, ZNF529, MINDY4, SERAC1,
CYP1B1, DENND4A, DENND1B, ZNF12, RNF169, DYNC2H1, PHF20L1, FBXL3, GLIPR1L1, CREBRF, PRKAR1A, BAZ2B, TBCK, SGMS1, MAP1A, FAM151B, AHR, TBL1XR1, NNT, ZFX, TMCC1, ITSN2, PTPN4, RAB33B, SLC49A4
